Gene set: PMC3722174 F8
Species: Homo sapiens
Database: Enrichr library PFOCR Pathways 2023
Study: PMC3722174
Set type: genes read from a pathway figure of a published paper
Resource: https://pfocr.wikipathways.org/

Genes (12):
AKT1, AKT2, FOXO1, HIF1A, IRS1, NRF1, PDK1, RHEB, SIRT1, TFAM, TSC1, TSC2
